Organism: Homo sapiens
Source: DisGeNET, all sources
Class: Mental or Behavioral Dysfunction

Score 0.3 or more (8):
- APP (amyloid beta precursor protein)
- CP (ceruloplasmin)
- DNMT1 (DNA methyltransferase 1)
- GRN (granulin precursor)
- MAPT (microtubule associated protein tau)
- SLC6A3 (solute carrier family 6 member 3)
- SLC9A8 (solute carrier family 9 member A8)
- TREM2 (triggering receptor expressed on myeloid cells 2)

Disease: Senile Paranoid Dementia
UMLS: C0338630
